GO term: long-chain fatty acid metabolic process
Species: Aspergillus nidulans FGSC A4
Database: Gene Ontology annotations
Description: The chemical reactions and pathways involving a long-chain fatty acid. A long-chain fatty acid has an aliphatic tail containing 13 to 22 carbons.
Identifier: GO:0001676
Synonyms: long-chain fatty acid metabolism
Parent terms: is a fatty acid metabolic process
Child terms with annotated genes: arachidonate metabolic process (5); long-chain fatty acid catabolic process (4); long-chain fatty acid biosynthetic process (10)
Aspect: biological process
Evidence codes: IBA biological aspect of ancestor; IC inferred by curator; IEA electronic annotation

Genes annotated directly (4):
- ANIA_08280 (medium-chain fatty acid-CoA ligase faaB): involved in, IBA; IEA
- ANIA_08810 (uncharacterized protein): involved in, IEA
- ANIA_10035 (uncharacterized protein): involved in, IEA
- swoF: involved in, IC PMID:12455958

Genes annotated directly: involved in, IBA (8):
- ANIA_05028 (protein ppoC)
- ANIA_05877 (long-chain fatty acid transporter fatB)
- ANIA_06649 (long-chain fatty acid transporter fatC)
- ppoA
- ANIA_06320 (protein ppoB)
- ANIA_06766 (uncharacterized protein)
- ANIA_05192 (long-chain fatty acid transporter fatA)
- faa4 (long-chain fatty acid-CoA ligase FAA1)

Further genes annotated to more specific terms (19):
ANIA_00372, ANIA_03318, ANIA_04245, ANIA_05402, ANIA_06752, ANIA_07855, ANIA_07873, ANIA_07880, ANIA_08743, ANIA_09241, ANIA_09407, ANIA_09408, ANIA_10747, farA, pkiB, pkiC, pxa1, stcJ, stcK
